cytoskeleton of presynaptic active zone
Mus musculus, Gene Ontology annotations

The specialized cytoskeletal matrix of the presynaptic active zone. It has specialized functions in organizing synaptic events such as immobilisation or translocation of synaptic vesicles, and assembling active zone components. It is believed to form a molecular scaffold that organizes neurotransmitter release sites.

Identifier: GO:0048788
Synonyms: active zone cytomatrix; pre-synaptic cytoskeletal matrix assembled at active zones; presynaptic cytomatrix assembled at active zones; presynaptic cytoskeletal matrix; presynaptic cytoskeletal matrix assembled at active zones
Parent terms: is a cortical cytoskeleton; is a presynaptic cytoskeleton; part of presynaptic active zone cytoplasmic component
Aspect: cellular component
Evidence codes: IBA biological aspect of ancestor; ISO sequence orthology

Genes annotated directly (2):
- Bsn (bassoon): is active in, IBA | located in, ISO
- Pclo (piccolo (presynaptic cytomatrix protein)): is active in, IBA | located in, ISO
